Organism: Mus musculus
Source: miEAA, GO Annotations indirect mature

microRNAs (41):
- mmu-miR-105
- mmu-miR-1187
- mmu-miR-1198-5p
- mmu-miR-129-1-3p
- mmu-miR-129-2-3p
- mmu-miR-129-5p
- mmu-miR-150-5p
- mmu-miR-1896
- mmu-miR-1971
- mmu-miR-1981-5p
- mmu-miR-24-3p
- mmu-miR-291a-3p
- mmu-miR-294-3p
- mmu-miR-295-3p
- mmu-miR-297a-5p
- mmu-miR-297b-5p
- mmu-miR-297c-5p
- mmu-miR-302a-3p
- mmu-miR-302b-3p
- mmu-miR-302d-3p
- mmu-miR-3064-5p
- mmu-miR-3085-3p
- mmu-miR-3110-5p
- mmu-miR-324-3p
- mmu-miR-340-5p
- mmu-miR-344d-3p
- mmu-miR-344e-3p
- mmu-miR-410-3p
- mmu-miR-466a-5p
- mmu-miR-466d-5p
- mmu-miR-466e-5p
- mmu-miR-466i-5p
- mmu-miR-466k
- mmu-miR-466l-5p
- mmu-miR-466p-5p
- mmu-miR-5101
- mmu-miR-511-3p
- mmu-miR-5125
- mmu-miR-5127
- mmu-miR-539-5p
- mmu-miR-706

microRNA set: hyaluronan synthase activity (GO:0050501)
